microRNA set: PNMAL2
Species: Homo sapiens
Database: miEAA, NPInter mature

microRNAs (13):
hsa-miR-1301-3p, hsa-miR-141-3p, hsa-miR-17-3p, hsa-miR-185-3p, hsa-miR-200a-3p, hsa-miR-217-5p, hsa-miR-409-3p, hsa-miR-4272, hsa-miR-509-3-5p, hsa-miR-509-3p, hsa-miR-514a-3p, hsa-miR-514b-3p, hsa-miR-622
